PMC2914056__F6
Homo sapiens, Harmonizome dataset PFOCR Pathway Figure Associations 2024

Pathway packaging of the 'biopolymer metabolic process' module (Pathway Figure Optical Character Recognition, )

Study: PMC2914056
Link: https://pfocr.wikipathways.org/figures/PMC2914056__F6.html
Set type: pathway
Association: protein-pathway associations extracted from figures in published literature
Measurement: association by literature curation

Genes (14):
CCND1 TP53BP1 JUN CDC25C FANCA RPA1 BRIP1 RPA2 E2F1 MSH2 PLK3 NBN MSH6 CDC25A
